Organism: Homo sapiens
Source: Enrichr library DisGeNET
Set type: genes associated with a disease
Resource: https://www.disgenet.org

Genes (63):
- ODAD1 (outer dynein arm docking complex subunit 1)
- DNAH8 (dynein axonemal heavy chain 8)
- MCIDAS (multiciliate differentiation and DNA synthesis associated cell cycle protein)
- DNAI2 (dynein axonemal intermediate chain 2)
- RFX1 (regulatory factor X1)
- DNAAF5 (dynein axonemal assembly factor 5)
- SPAG1 (sperm associated antigen 1)
- CBY1 (chibby 1, beta catenin antagonist)
- TTC14 (tetratricopeptide repeat domain 14)
- MLN (motilin)
- NME8 (NME/NM23 family member 8)
- DNAAF2 (dynein axonemal assembly factor 2)
- DNAH11 (dynein axonemal heavy chain 11)
- POLL (DNA polymerase lambda)
- AK7 (adenylate kinase 7)
- DNAAF4-CCPG1 (DNAAF4-CCPG1 readthrough (NMD candidate))
- ZMYND10 (zinc finger MYND-type containing 10)
- INPP5E (inositol polyphosphate-5-phosphatase E)
- CCDC39 (coiled-coil domain 39 molecular ruler complex subunit)
- HYDIN (HYDIN axonemal central pair apparatus protein)
- DRC2 (dynein regulatory complex subunit 2)
- ODAD2 (outer dynein arm docking complex subunit 2)
- DPCD (deleted in primary ciliary dyskinesia homolog (mouse))
- DNAH5 (dynein axonemal heavy chain 5)
- OFD1 (OFD1 centriole and centriolar satellite protein)
- DNAAF11 (dynein axonemal assembly factor 11)
- DRC1 (dynein regulatory complex subunit 1)
- CCNO (cyclin O)
- DNAH6 (dynein axonemal heavy chain 6)
- AP1B1 (adaptor related protein complex 1 subunit beta 1)
- FOXJ1 (forkhead box J1)
- TXN (thioredoxin)
- STK36 (serine/threonine kinase 36)
- RSPH9 (radial spoke head component 9)
- SPEF2 (sperm flagellar and cilia associated 2)
- CFAP298 (cilia and flagella associated protein 298)
- DNAAF1 (dynein axonemal assembly factor 1)
- DNAAF19 (dynein axonemal assembly factor 19)
- CFAP221 (cilia and flagella associated protein 221)
- RPGRIP1L (RPGRIP1 like)
- DRC4 (dynein regulatory complex subunit 4)
- RSPH3 (radial spoke head 3)
- RSPH4A (radial spoke head component 4A)
- PCBD1 (pterin-4 alpha-carbinolamine dehydratase 1)
- DNAAF3 (dynein axonemal assembly factor 3)
- SLC3A2 (solute carrier family 3 member 2)
- TTLL1 (TTL family tubulin polyglutamylase complex subunit L1)
- ODAD3 (outer dynein arm docking complex subunit 3)
- IFT122 (intraflagellar transport 122)
- PCSK5 (proprotein convertase subtilisin/kexin type 5)
- DNAH9 (dynein axonemal heavy chain 9)
- RPGR (retinitis pigmentosa GTPase regulator)
- DNAL1 (dynein axonemal light chain 1)
- XKR3 (XK related 3)
- MBL2 (mannose binding lectin 2)
- DNAI1 (dynein axonemal intermediate chain 1)
- DNAH1 (dynein axonemal heavy chain 1)
- CIROZ (ciliated left-right organizer protein containing ZP-N domains)
- RSPH1 (radial spoke head component 1)
- ARMC9 (armadillo repeat containing 9)
- CCDC40 (coiled-coil domain 40 molecular ruler complex subunit)
- DNAAF4 (dynein axonemal assembly factor 4)
- SLIT2 (slit guidance ligand 2)

Gene set: Ciliary Motility Disorders
